Gene set: PE(P-18:0/18:4(6Z,9Z,12Z,15Z))
Species: Homo sapiens
Database: Harmonizome dataset HMDB Metabolites of Enzymes
Link: http://www.hmdb.ca/metabolites/HMDB11379
Set type: metabolite
Association: protein-metabolite associations by manual literature curation
Measurement: association by literature curation

Genes (30):
- ABHD4 (abhydrolase domain containing 4, N-acyl phospholipase B)
- ATP10A (ATPase phospholipid transporting 10A (putative))
- ATP10B (ATPase phospholipid transporting 10B (putative))
- ATP10D (ATPase phospholipid transporting 10D (putative))
- ATP11A (ATPase phospholipid transporting 11A)
- ATP11B (ATPase phospholipid transporting 11B (putative))
- ATP11C (ATPase phospholipid transporting 11C (ATP11C blood group))
- ATP8A1 (ATPase phospholipid transporting 8A1)
- ATP8A2 (ATPase phospholipid transporting 8A2)
- ATP8B1 (ATPase phospholipid transporting 8B1)
- ATP8B2 (ATPase phospholipid transporting 8B2)
- ATP8B3 (ATPase phospholipid transporting 8B3)
- ATP8B4 (ATPase phospholipid transporting 8B4 (putative))
- ATP9A (ATPase phospholipid transporting 9A)
- CEPT1 (choline/ethanolamine phosphotransferase 1)
- NAPEPLD (N-acyl phosphatidylethanolamine phospholipase D)
- PEBP1 (phosphatidylethanolamine binding protein 1)
- PEBP4 (phosphatidylethanolamine binding protein 4)
- PISD (phosphatidylserine decarboxylase)
- PLD1 (phospholipase D1)
- PLD2 (phospholipase D2)
- PLD3 (phospholipase D family member 3)
- PLD4 (phospholipase D family member 4)
- PLSCR1 (phospholipid scramblase 1)
- PLSCR2 (phospholipid scramblase 2)
- PLSCR3 (phospholipid scramblase 3)
- PLSCR4 (phospholipid scramblase 4)
- PLSCR5 (phospholipid scramblase family member 5)
- PLTP (phospholipid transfer protein)
- SELENOI (selenoprotein I)
